Gene set: chloride channel activity (GO:0005254)
Species: Drosophila melanogaster
Database: FlyEnrichr library GO Molecular Function 2018
Set type: genes annotated to a Gene Ontology molecular function

Genes (24):
alka, Best1, Best2, Best3, Best4, CG14540, CG3638, CG6927, ClC-a, ClC-b, ClC-c, Clic, GluClalpha, Grd, HisCl1, Lcch3, ort, pHCl-1, pHCl-2, Prestin, Rdl, SecCl, subdued, tty
